MAGEA11
Homo sapiens, Harmonizome dataset Pathway Commons Protein-Protein Interactions

melanoma antigen family A11. This gene is a member of the MAGEA gene family. The members of this family encode proteins with 50 to 80% sequence identity to each other. The promoters and first exons of the MAGEA genes show considerable variability, suggesting that the existence of this gene family enables the same function to be expressed under different transcriptional controls. The MAGEA genes are clustered at chromosomal location Xq28. They have been implicated in some hereditary disorders, such as dyskeratosis congenita. Two transcript variants encoding different isoforms have been found for this gene. [provided by RefSeq, Jul 2008] (NCBI Entrez Gene Database, 4110)

Link: http://www.ncbi.nlm.nih.gov/gene/4110
Set type: interacting protein
Association: protein-protein associations from low-throughput or high-throughput protein-protein interaction data
Measurement: association by data aggregation

Genes (76):
MED28 TCEANC NDEL1 WTAP PGR CEP76 LNX1 ZNF655 CCDC14 MYOZ1 ZBTB16 ARHGAP29 AKR1C3 ACTN1 OTUB2 TMEM123 FAM156B MGME1 NSUN4 PHYH ENOX2 TCF25 NDUFB9 ALDH5A1 IL11
PRKRIP1 UBC DNAJC10 TRIM27 PDE4B MAPK3 NDUFAF1 NR3C1 COX7A2L MXD3 SNX7 PNKP RB1 SPMIP9 POLR1D SNX20 SKP1 CDKN2B VTA1 EGLN1 PRDX3 E2F1 AR BEX2 PSMF1
NOL4 ZSWIM2 MCRS1 EGLN2 BIRC2 C18orf54 EP300 UTP25 ILF3 ACMSD SH2D4A RBL1 EGLN3 FKBP5 IFT38 TRIM51 UBE2D4 NCOA2 TCEA2 MLF1 TRMT1 EWSR1 PNKD RADIL KIAA0408
NIF3L1
